CD4-positive, alpha-beta T cell lineage commitment
Mus musculus, Gene Ontology annotations

The process in which an immature T cell becomes committed to becoming a CD4-positive, alpha-beta T cell.

Identifier: GO:0043373
Synonyms: CD4-positive, alpha-beta T lymphocyte lineage commitment; CD4-positive, alpha-beta T-cell lineage commitment; CD4-positive, alpha-beta T-lymphocyte lineage commitment
Parent terms: is a alpha-beta T cell lineage commitment; is a CD4-positive or CD8-positive, alpha-beta T cell lineage commitment; part of CD4-positive, alpha-beta T cell differentiation
Child terms with annotated genes: T-helper cell lineage commitment (14); CD4-positive, CD25-positive, alpha-beta regulatory T cell lineage commitment (3)
Aspect: biological process
Evidence codes: IMP mutant phenotype

Genes annotated directly (2):
- Ctsl (cathepsin L): involved in, IMP PMID:9545226
- Tox (thymocyte selection-associated high mobility group box): involved in, IMP PMID:18195075

Further genes annotated to more specific terms (15):
- Il6ra (interleukin 6 receptor, alpha)
- Il6 (interleukin 6)
- Il4 (interleukin 4)
- Batf (basic leucine zipper transcription factor, ATF-like)
- Irf4 (interferon regulatory factor 4)
- Tbx21 (T-box 21)
- Ly9 (lymphocyte antigen 9)
- Stat3 (signal transducer and activator of transcription 3)
- Tgfb1 (transforming growth factor, beta 1)
- Slamf6 (SLAM family member 6)
- Foxp3 (forkhead box P3)
- Mtor (mechanistic target of rapamycin kinase)
- Spn (sialophorin)
- Stat6 (signal transducer and activator of transcription 6)
- Otud5 (OTU domain containing 5)
